Transcription factor: PCGF2 (polycomb group ring finger 2)
Species: Homo sapiens
Database: ChEA3 tissue library, endocrine glands
Content: genes co-expressed with the factor in samples of this tissue

Co-expressed genes (300):
TLE5 FOXP4 HYI PRKCSH CCDC61 HMG20B CCDC124 ZNF513 ATN1 CEP131 DUS1L PLEKHA4 ZNF865 FKBP8 USF2 SART1 PRR14 FBRS ACBD4 LHPP MAP3K11 EML3 CLASRP FAM50A ZNF467
RNF167 XAB2 TRAPPC1 INO80E DDAH2 WBP2 PABPN1 ZNF428 NRGN INO80B STX4 NHERF2 TNFSF12 HDAC10 CNOT3 PDE9A SRRT PPP1R12C DYRK1B ZNF777 LMTK3 SAFB CCDC92 GTF2F1 PELP1
GIT1 P3H3 PRR12 ZNF653 ZNF76 SSBP4 LDOC1 PGLS RPL28 RAPGEFL1 DYNC2I2 LSR LRCH4 RPS16 CAPNS1 AUP1 COXFA4L2 ZNF768 CHMP1A TCEA2 SH3GLB2 RAB34 SH3GL1 ZNF692 RING1
DENND6B KLHDC9 SLC22A17 C11orf52 RFXANK ZNF575 ZFPM1 SGTA NINJ1 SORBS3 CRIP2 ZDHHC8 CFAP298 F8A1 DNAJB2 ZMIZ2 NFKBIL1 PFDN6 TAB1 PPM1M AIP ITPK1 RAB11B FUS POLRMT
SCRN2 RHOT2 SIGIRR ENTPD2 ABTB1 RAB25 XXCOS-LUCA11.5 AGPAT2 MIR1199 UBE2M LAD1 ARAF NPM2 TLE2 CORO1B HIRIP3 PRPF6 MLF2 CRTC2 TAF1C CCDC9 CD164L2 GNB2 SCAF1 AP1M2
PTOV1 STK25 PIGQ SHKBP1 RIBC1 ASCC2 GPR4 ATP13A1 DVL3 TMEM219 PRR36 ARHGEF16 VAMP8 RAB11FIP3 PTMS PRRG2 CSNK1D SSH3 ZNF219 PPP6R1 DCST2 SYCE1L FLOT1 ADAM15 ELMO3
CAPZB RP11-848P1.7 DDRGK1 ANXA11 TBL3 DTX3 NELFB NOXA1 CAMSAP3 CIZ1 CDK11B ZNF580 IFRD2 HRAS PIP5K1C CA11 GPR108 GSDMD CXXC1 SPTBN4 GABRD PPARD AC072052.7 ZDHHC1 RHPN1
RASGEF1C RSPO4 TRIM8 TOP1MT RNF224 TMEM259 PCYT2 ZNF524 TMUB1 PCDHGC3 NAA80 HSPB1 SLC6A13 AGPAT1 VARS2 PTPRA STXBP2 PCBP4 ANO8 FAM171A2 DBNDD2 CIRBP CFAP36 U2AF2 PPDPF
ORMDL3 COX4I2 TMC4 MXD4 TMEM54 SUPT5H CYGB TBKBP1 SAT2 GPX4 GGCT AKT1 HSF1 FIZ1 GPS1 LRRC23 NAPRT GNL1 UBALD1 TMEM141 CSNK1G2 CCAR2 GRIK5 S100A1 TRIP10
DCAF15 VANGL2 SPOUT1 RPL8 NSMF MEA1 IGSF8 CCHCR1 CNKSR1 AGAP3 PLVAP CD81 HID1 GORASP2 LINGO1 OGFR AC012314.1 AC012314.2 AC012314.3 AC012314.4 AC012314.5 AC012314.6 CNOT12 CPSF1 TAF6L
SLC25A23 UBXN6 SDF4 FHIP2B SNRNP70 PAXX ADAP1 CLTB TIMP1 YJU2 UCK1 SH2B1 ZNF784 PHF1 BLVRA CHI3L2 MOCS2 ABHD14B LMF2 TAFAZZIN PRKRIP1 DDX54 C1QTNF5 TMEM255B SOX18
RASD2 MAPRE3 STUB1 PPP1R16A DLX3 ELFN1 CITED1 DAPL1 HNRNPUL2 LTBP3 VPS9D1 CALCOCO1 PALM TAOK2 TRMT2A SH3BP5L ILDR1 KAT5 ETV4 HSD17B14 ROBO4 CCDC106 ENGASE OTUD5 SF3A2
